Relations of Homo sapiens H1-7 in curated interaction databases, through Pathway Commons

H1-7 interacts with AATF (BioGRID) [PMID 33961781]; BMS1 (BioGRID) [PMID 33961781]; BRIX1 (BioGRID) [PMID 33961781]; C1QBP (BioGRID) [PMID 33961781]; CCDC137 (BioGRID) [PMID 33961781]; CCDC59 (BioGRID) [PMID 33961781]; CMSS1 (BioGRID) [PMID 33961781]; CTCF (BioGRID) [PMID 33961781]; CYBA (BioGRID) [PMID 33961781]; DAP3 (BioGRID) [PMID 33961781]; DDX10 (BioGRID) [PMID 33961781]; DDX21 (BioGRID) [PMID 33961781]; DDX28 (BioGRID) [PMID 33961781]; DDX31 (BioGRID) [PMID 33961781]; DDX50 (BioGRID) [PMID 33961781]; DHX37 (BioGRID) [PMID 33961781]; DHX57 (BioGRID) [PMID 33961781]; E4F1 (BioGRID) [PMID 33961781]; EPB41L5 (BioGRID) [PMID 33961781]; FAM111A (BioGRID) [PMID 33961781]; FARS2 (BioGRID) [PMID 33961781]; FTSJ3 (BioGRID) [PMID 33961781]; GADD45GIP1 (BioGRID) [PMID 33961781]; GNL2 (BioGRID) [PMID 33961781]; GPATCH4 (BioGRID) [PMID 33961781].
H1-7 interacts with GTF3C2 (BioGRID) [PMID 33961781]; H1-2 (BioGRID) [PMID 33961781]; H2AC11 (BioGRID) [PMID 33961781]; H2AC13 (BioGRID) [PMID 33961781]; H2AC15 (BioGRID) [PMID 33961781]; H2AC16 (BioGRID) [PMID 33961781]; H2AC17 (BioGRID) [PMID 33961781]; H2AC21 (BioGRID) [PMID 33961781]; H2BC15 (IntAct/BioGRID) [PMID 32296183]; H2BC17 (BioGRID) [PMID 33961781]; H2BC5 (BioGRID) [PMID 33961781]; HASPIN (BioGRID) [PMID 33961781]; HP1BP3 (BioGRID) [PMID 33961781]; IGFBP1 (BioGRID) [PMID 33961781]; KNOP1 (BioGRID) [PMID 33961781]; KRI1 (BioGRID) [PMID 33961781]; KRR1 (BioGRID) [PMID 33961781]; LARP1 (BioGRID) [PMID 33961781]; LARP1B (BioGRID) [PMID 33961781]; LARP7 (BioGRID) [PMID 33961781]; LBR (BioGRID) [PMID 33961781]; LUC7L (BioGRID) [PMID 33961781]; MALSU1 (BioGRID) [PMID 33961781]; MBLAC1 (IntAct/BioGRID) [PMID 28514442, 33961781]; MDM2 (BioGRID) [PMID 33961781].
H1-7 interacts with MEOX2 (BioGRID) [PMID 32296183]; METTL17 (BioGRID) [PMID 33961781]; MPHOSPH10 (BioGRID) [PMID 33961781]; MRPL1 (BioGRID) [PMID 33961781]; MRPL10 (BioGRID) [PMID 33961781]; MRPL11 (BioGRID) [PMID 33961781]; MRPL13 (BioGRID) [PMID 33961781]; MRPL15 (BioGRID) [PMID 33961781]; MRPL16 (BioGRID) [PMID 33961781]; MRPL17 (BioGRID) [PMID 33961781]; MRPL18 (BioGRID) [PMID 33961781]; MRPL19 (BioGRID) [PMID 33961781]; MRPL2 (BioGRID) [PMID 33961781]; MRPL20 (BioGRID) [PMID 33961781]; MRPL21 (BioGRID) [PMID 33961781]; MRPL22 (BioGRID) [PMID 33961781]; MRPL23 (BioGRID) [PMID 33961781]; MRPL24 (BioGRID) [PMID 33961781]; MRPL27 (BioGRID) [PMID 33961781]; MRPL28 (BioGRID) [PMID 33961781]; MRPL3 (BioGRID) [PMID 33961781]; MRPL30 (BioGRID) [PMID 33961781]; MRPL32 (BioGRID) [PMID 33961781]; MRPL33 (BioGRID) [PMID 33961781]; MRPL34 (BioGRID) [PMID 33961781].
H1-7 interacts with MRPL35 (BioGRID) [PMID 33961781]; MRPL37 (BioGRID) [PMID 33961781]; MRPL38 (BioGRID) [PMID 33961781]; MRPL39 (BioGRID) [PMID 33961781]; MRPL4 (BioGRID) [PMID 33961781]; MRPL40 (BioGRID) [PMID 33961781]; MRPL41 (BioGRID) [PMID 33961781]; MRPL42 (BioGRID) [PMID 33961781]; MRPL44 (BioGRID) [PMID 33961781]; MRPL45 (BioGRID) [PMID 33961781]; MRPL47 (BioGRID) [PMID 33961781]; MRPL48 (BioGRID) [PMID 33961781]; MRPL49 (BioGRID) [PMID 33961781]; MRPL50 (BioGRID) [PMID 33961781]; MRPL51 (BioGRID) [PMID 33961781]; MRPL52 (BioGRID) [PMID 33961781]; MRPL55 (BioGRID) [PMID 33961781]; MRPL57 (BioGRID) [PMID 33961781]; MRPL58 (BioGRID) [PMID 33961781]; MRPL9 (BioGRID) [PMID 33961781]; MRPS10 (BioGRID) [PMID 33961781]; MRPS11 (BioGRID) [PMID 33961781]; MRPS14 (BioGRID) [PMID 33961781]; MRPS15 (BioGRID) [PMID 33961781]; MRPS16 (BioGRID) [PMID 33961781].
H1-7 interacts with MRPS18A (BioGRID) [PMID 33961781]; MRPS18B (BioGRID) [PMID 33961781]; MRPS18C (BioGRID) [PMID 33961781]; MRPS21 (BioGRID) [PMID 33961781]; MRPS24 (BioGRID) [PMID 33961781]; MRPS25 (BioGRID) [PMID 33961781]; MRPS26 (BioGRID) [PMID 33961781]; MRPS27 (BioGRID) [PMID 33961781]; MRPS28 (BioGRID) [PMID 33961781]; MRPS30 (BioGRID) [PMID 33961781]; MRPS31 (BioGRID) [PMID 33961781]; MRPS33 (BioGRID) [PMID 33961781]; MRPS34 (BioGRID) [PMID 33961781]; MRPS35 (BioGRID) [PMID 33961781]; MRPS5 (BioGRID) [PMID 33961781]; MRPS7 (BioGRID) [PMID 33961781]; MRPS9 (BioGRID) [PMID 33961781]; MTERF3 (BioGRID) [PMID 33961781]; NAT10 (BioGRID) [PMID 33961781]; NGDN (BioGRID) [PMID 33961781]; NOC4L (BioGRID) [PMID 33961781]; NOL10 (BioGRID) [PMID 33961781]; NOL12 (BioGRID) [PMID 33961781]; NOM1 (BioGRID) [PMID 33961781]; NOP14 (BioGRID) [PMID 33961781].
H1-7 interacts with NOP16 (BioGRID) [PMID 33961781]; NOP53 (BioGRID) [PMID 33961781]; NSA2 (BioGRID) [PMID 33961781]; NSUN4 (BioGRID) [PMID 33961781]; PELP1 (BioGRID) [PMID 33961781]; PPAN (BioGRID) [PMID 33961781]; PPP1R9B (BioGRID) [PMID 33961781]; PRDM10 (BioGRID) [PMID 33961781]; PRDM15 (BioGRID) [PMID 33961781]; PTCD3 (BioGRID) [PMID 33961781]; PURB (BioGRID) [PMID 33961781]; RBM19 (BioGRID) [PMID 33961781]; RBM23 (BioGRID) [PMID 33961781]; RBM28 (BioGRID) [PMID 33961781]; REXO4 (BioGRID) [PMID 33961781]; RNF217 (IntAct/BioGRID) [PMID 28514442]; RPL17 (BioGRID) [PMID 33961781]; RPL26L1 (BioGRID) [PMID 33961781]; RPL36AL (BioGRID) [PMID 33961781]; RPS10 (BioGRID) [PMID 33961781]; RPS15 (BioGRID) [PMID 33961781]; RPS2 (BioGRID) [PMID 33961781]; RPS3 (BioGRID) [PMID 33961781]; RPS3A (BioGRID) [PMID 33961781]; RPS5 (BioGRID) [PMID 33961781].
H1-7 interacts with RRP12 (BioGRID) [PMID 33961781]; RSL24D1 (BioGRID) [PMID 33961781]; SF3B1 (BioGRID) [PMID 33961781]; SF3B2 (BioGRID) [PMID 33961781]; SPATS2 (BioGRID) [PMID 33961781]; SPATS2L (BioGRID) [PMID 33961781]; TENT4B (BioGRID) [PMID 33961781]; TEX10 (BioGRID) [PMID 33961781]; TOE1 (BioGRID) [PMID 33961781]; TRPM3 (BioGRID) [PMID 33961781]; UBE2O (BioGRID) [PMID 33961781]; UTP3 (BioGRID) [PMID 33961781]; WDR18 (BioGRID) [PMID 33961781]; YBX1 (BioGRID) [PMID 33961781]; YBX2 (BioGRID) [PMID 33961781]; YBX3 (BioGRID) [PMID 33961781]; ZBTB11 (BioGRID) [PMID 33961781]; ZC3HAV1 (BioGRID) [PMID 33961781]; ZCCHC9 (BioGRID) [PMID 33961781]; ZCRB1 (BioGRID) [PMID 33961781]; ZFP62 (BioGRID) [PMID 33961781]; ZFP91 (BioGRID) [PMID 33961781]; ZNF184 (BioGRID) [PMID 33961781]; ZNF22 (BioGRID) [PMID 33961781]; ZNF317 (BioGRID) [PMID 33961781].
H1-7 interacts with ZNF512 (BioGRID) [PMID 33961781]; ZNF638 (BioGRID) [PMID 33961781]; ZNF646 (BioGRID) [PMID 33961781]; ZNF668 (BioGRID) [PMID 33961781]; ZNF777 (BioGRID) [PMID 33961781]; ZSCAN25 (BioGRID) [PMID 33961781].